Organism: Homo sapiens
Source: Harmonizome dataset Pathway Commons Protein-Protein Interactions
Set type: interacting protein
Association: protein-protein associations from low-throughput or high-throughput protein-protein interaction data
Measurement: association by data aggregation

Genes (702):
ABI1, ABR, ACAP2, ACOT11, ACSF2, ACTN4, ADAM10, ADRM1, AGK, AHNAK, AIDA, AKT1S1, ANAPC7, ANKFY1, ANKRD11, ANXA1, ANXA11, ANXA2, ANXA3, ANXA4, ANXA5, ANXA6, ANXA7, ANXA9, AP1G1,
AP1M2, AP1S1, AP2A1, AP2A2, AP2B1, AP2M1, AP3B1, AP3D1, AP3M1, AP3S1, APP, APPL2, ARAF, ARAP1, ARAP3, ARCN1, ARF1, ARF4, ARF6, ARFGEF1, ARFGEF2, ARFRP1, ARHGAP1, ARHGAP17, ARHGAP18,
ARHGAP35, ARHGAP8, ARHGEF1, ARHGEF10L, ARHGEF2, ARHGEF26, ARL1, ARL15, ARL2, ARL5A, ARL6IP1, ARL8A, ARL8B, ASAH1, ASPSCR1, ATF7, ATG3, ATG5, ATG7, ATM, ATP6V0C, ATP6V0D1, ATP6V1A, ATP6V1B2, ATP6V1C1,
ATP6V1C2, ATP6V1D, ATP6V1E1, ATP6V1G1, ATP6V1H, ATR, BAIAP2, BAZ1A, BAZ1B, BCAP29, BCAP31, BCCIP, BET1, BIN1, BLOC1S1, BLOC1S2, BLOC1S4, BLOC1S5, BLOC1S6, BNIP1, CAB39, CACYBP, CADPS2, CALM1, CALR,
CANX, CASK, CCDC50, CCNA2, CCND1, CDC23, CDC42, CDC42BPB, CDC42BPG, CDC42SE2, CDC5L, CDIPT, CDK1, CDK11A, CDK2, CDK4, CDK5, CDKN1A, CENPV, CFL1, CHD3, CHD4, CHEK1, CHMP1A, CHMP1B,
CHMP2A, CHMP5, CHMP6, CHP1, CIB1, CISD2, CKAP5, CLASP2, CLCN7, CLN5, CLPB, CLTA, CLTC, CNN2, CNPY3, COG3, COG4, COG5, COMMD3, COPB1, COPB2, COPE, COPG1, COPZ1, CPLX1,
CPNE1, CPNE3, CREB3L2, CSNK1A1, CSNK1D, CSNK2A2, CTNNB1, CTNND1, CTSA, CUX1, DCTN2, DCTN3, DGKK, DGKQ, DIAPH1, DIDO1, DNM1L, DNM2, DNMBP, DOCK1, DOCK5, DOCK6, DOP1B, DST, DTNBP1,
DUSP3, DYNC1H1, DYNC1I2, DYNC1LI1, DYNC1LI2, DYNLL1, DYNLRB1, ECSIT, EGFR, EHD1, EHD4, EIF2B1, EIF2B2, EIF2B3, EIF2B4, EIF2B5, EIF2D, ELAVL1, ELMO3, EPB41L2, EPB41L5, EPHA2, EPHB2, EPS8, EPS8L2,
EPS8L3, ERBB3, ERBIN, ERGIC1, ERGIC2, ERGIC3, ERLIN1, ERLIN2, EXOC1, EXOC2, EXOC3, EXOC4, EXOC5, EXOC6, EXOC7, EXOC8, EXPH5, FERMT1, FGD3, FGD4, FIG4, FLII, FLNB, FLOT1, FNBP1L,
FRMPD3, GAA, GADD45GIP1, GALC, GAPVD1, GBA1, GBF1, GDI2, GIGYF2, GLYR1, GM2A, GNA11, GNAI1, GNAI2, GNAI3, GNAQ, GNAS, GNB1, GNL1, GOLGA7, GOLIM4, GOLPH3, GOLPH3L, GOLT1B, GOPC,
GOSR1, GOSR2, GPRC5A, GRB2, GRIPAP1, GRTP1, GSK3B, GTPBP1, HAUS1, HAUS3, HAX1, HCFC1, HGS, HIP1, HIP1R, HLA-B, HLA-C, HOOK1, HOOK2, HSPA1B, HTT, ILK, ILKAP, IPCEF1, IQGAP1,
IQGAP2, IQGAP3, IRF9, IST1, ITPK1, JAK1, KHDRBS1, KIF11, KIF1A, KIF20B, KIF2A, KIF4A, KIF5B, KIFC1, KLC1, KLC2, KLC4, KNTC1, LAMP1, LAMP2, LAMTOR3, LANCL1, LEMD3, LGMN, LGR5,
LIN7C, LMO7, LRBA, LRCH4, LRP10, LSG1, LYN, MAD2L1, MAP1S, MAP2K2, MAP2K3, MAP2K4, MAPK1, MAPK13, MAPK14, MAPK3, MAPK7, MAPK8, MAPK8IP3, MAPKAPK2, MAPKAPK3, MAPRE1, MARK2, MAX, MCM2,
MOB1B, MON2, MOSPD2, MTOR, MVB12A, MVP, MYC, MYH9, MYO6, MYO7B, MYOF, NAAA, NAGLU, NAPA, NAPG, NCAPG, NCSTN, NEDD1, NEK6, NEK9, NEU1, NF1, NF2, NIBAN2, NKIRAS2,
NRAS, NRBP1, NSF, NSMCE3, NUDC, NUP50, OSBP, OSBPL10, OSBPL11, OSBPL3, OSBPL8, OXSR1, PACSIN2, PCTP, PCYOX1, PDCD4, PDCD6, PDCD6IP, PDS5A, PDS5B, PDZD8, PGAM5, PHB1, PHB2, PHLDA2,
PHLDA3, PICK1, PIK3C2B, PIK3R1, PIK3R4, PIN1, PITPNA, PITPNB, PITPNM1, PKN2, PLA2G4A, PLA2G4B, PLEC, PLEK2, PLEKHA1, PLEKHA2, PLEKHA5, PLEKHA7, PLEKHF2, PLEKHG3, PLEKHH1, PLIN3, PLS1, PMF1, PPM1A,
PPM1B, PPP1CA, PPP1CB, PPP1R7, PPP1R9B, PPP2CA, PPP2R1B, PPP2R2A, PPP4R3A, PPP5C, PPT1, PRAF2, PRKAA1, PRKAB1, PRKAG1, PRKAR2A, PRKCD, PRKDC, PSAP, PSEN1, PTK2, PTK2B, PTP4A2, PTPN1, PTPN6,
PTPN9, RAB10, RAB11B, RAB13, RAB14, RAB17, RAB18, RAB19, RAB1A, RAB1B, RAB20, RAB21, RAB23, RAB25, RAB2A, RAB33B, RAB35, RAB3GAP1, RAB3GAP2, RAB43, RAB5A, RAB5B, RAB5C, RAB6A, RAB7A,
RAB8A, RAB9A, RABAC1, RABEP1, RABL2A, RABL3, RABL6, RAC1, RACGAP1, RACK1, RALA, RALB, RAN, RANBP1, RANBP17, RANGAP1, RAP1A, RAP1GDS1, RAP2B, RAPGEF4, RASL11A, RB1, RBX1, REPS1, RHEB,
RHOA, RHOC, RHOF, RHOG, RHOT1, RHOT2, RIC8A, RIF1, RIMS1, RIN1, RINT1, RMND1, ROCK1, RPS6KA1, RPS6KA3, RPS6KA4, RPS6KA5, RRAS, RRAS2, RSF1, RSU1, RTN3, RUFY1, SACM1L, SAR1A,
SCAMP1, SCAMP2, SCAMP3, SCAMP4, SCARB2, SCFD1, SCFD2, SCP2, SCYL1, SDF4, SEC22B, SEC23A, SEC31A, SEC61A1, SEC61B, SEC61G, SEL1L, SELENBP1, SEPTIN10, SEPTIN11, SEPTIN14, SEPTIN2, SEPTIN7, SEPTIN8, SEPTIN9,
SFT2D2, SFT2D3, SGK3, SH2D3A, SH3BP1, SH3GL2, SH3GLB1, SH3GLB2, SHB, SHD, SIGMAR1, SKP1, SLC25A33, SLC30A9, SMAD2, SMAD4, SMC1A, SMC2, SMC3, SMC4, SNAP23, SNAP29, SNAPIN, SNF8, SNPH,
SNTB2, SNX1, SNX12, SNX13, SNX14, SNX15, SNX17, SNX2, SNX27, SNX3, SNX4, SNX5, SNX6, SNX7, SNX8, SNX9, SPC25, SPECC1L, SPTBN1, SRC, STAG1, STAM, STAMBPL1, STARD10, STARD5,
STARD7, STAT1, STAT3, STAT5A, STAT5B, STAT6, STEAP3, STK38, STK39, STOML2, STX12, STX16, STX17, STX18, STX3, STX4, STX5, STX7, STXBP2, STXBP3, SWAP70, SYK, SYNE2, SYNJ2BP, TAF1,
TAGLN2, TAOK1, TAOK3, TAP1, TAP2, TBC1D1, TBC1D10B, TBC1D15, TBC1D17, TBC1D4, TBC1D9B, TEC, TELO2, TFRC, TGFBRAP1, TJP1, TJP2, TLN1, TLN2, TM9SF1, TMED1, TMED10, TNFAIP8, TNK1, TOM1,
TP53BP2, TPX2, TRAPPC3, TRAPPC4, TRAPPC5, TRIM24, TRIM28, TRRAP, TSC1, TSG101, TTC19, TTI1, TUBA1B, TUBGCP2, TXLNA, TXLNG, UBC, UCHL3, UHRF1, ULK3, UNC93B1, URGCP, USE1, USH1C, USO1,
USP8, USP9X, VAC14, VAMP3, VAMP7, VAMP8, VAPA, VAPB, VASP, VAV2, VIPAS39, VPS11, VPS16, VPS18, VPS25, VPS26A, VPS28, VPS29, VPS33A, VPS33B, VPS35, VPS36, VPS37B, VPS39, VPS45,
VPS4A, VPS4B, VPS51, VPS52, VRK1, VTA1, VTI1A, WASF2, WASH2P, WASHC2A, WASHC4, WASHC5, WASL, WDFY1, WDFY3, WLS, XPO4, XPO7, XPOT, YIF1A, YKT6, ZFPL1, ZFYVE1, ZNF212, ZW10,
ZWILCH, ZWINT

Gene list: PTP4A1
protein tyrosine phosphatase type IVA, member 1. This gene encodes a member of a small class of prenylated protein tyrosine phosphatases (PTPs), which contain a PTP domain and a characteristic C-terminal prenylation motif. The encoded protein is a cell signaling molecule that plays regulatory roles in a variety of cellular processes, including cell proliferation and migration. The protein may also be involved in cancer development and metastasis. This tyrosine phosphatase is a nuclear protein, but may associate with plasma membrane by means of its prenylation motif. Pseudogenes related to this gene are located on chromosomes 1, 2, 5, 7, 11 and X. [provided by RefSeq, Jun 2013] (NCBI Entrez Gene Database, 7803)
Link: http://www.ncbi.nlm.nih.gov/gene/7803
